Organism: Sus scrofa
Source: Gene Ontology annotations
Aspect: molecular function
Evidence codes: IBA biological aspect of ancestor

Genes annotated directly (1):
- GBA3 (glucosylceramidase beta 3): enables, IBA

Further genes annotated to more specific terms (4):
GALC, GBA1, GBA2, LCTL

GO term: glycosylceramidase activity
Catalysis of the reaction: glycosyl-N-acylsphingosine + H2O = a sugar + N-acylsphingosine.
Identifier: GO:0017042
Parent terms: is a hydrolase activity, hydrolyzing O-glycosyl compounds
Child terms with annotated genes: galactosylceramidase activity (5); glucosylceramidase activity (4)
